Organism: Rattus norvegicus
Source: Rat Genome Database disease ontology annotations
Evidence codes: ISO sequence orthology; ISS sequence or structural similarity

Genes annotated directly (1):
- Clrn1 (clarin 1): ISO from OMIM; ISO from ClinVar PMID:11524702; ISO PMID:12145752; 1 more

Disease: Usher syndrome type 3A
An Usher syndrome type 3 that has material basis in homozygous or compound heterozygous mutation in the CLRN1 gene on chromosome 3q25.
Identifier: DOID:0110841
Synonyms: USH3A; Usher syndrome type IIIA
Parent terms: is a Usher syndrome type 3
